Compounds and their targets, Probes & Drugs
Organism: Homo sapiens

GE-137: MET (binding agent; biochemical pActivity 8.52)
α-CBD: MET (biochemical pActivity 4.65)
PD217185: MET (biochemical pActivity 5.12)
oleocanthal: MET (biochemical pActivity 5.29); TRPA1 (activator; biochemical pActivity 5.6)
GI-557977: MET (biochemical pActivity 5.37)
PD179077: MET (biochemical pActivity 5.46)
PD229408: MET (biochemical pActivity 5.46)
PD200723: MET (biochemical pActivity 5.53)
HMN-214: MET (biochemical pActivity 5.86); PLK1 (inhibitor; drug target)
PD181041: MET (biochemical pActivity 5.93)
PD083566: MET (biochemical pActivity 6.03); KDR (biochemical pActivity 7.92)
PD004843: MET (biochemical pActivity 6.05)
SU11274: MET (biochemical pActivity 6.0; cellular pActivity 5.23); KDR (cellular pActivity 5.89); FGFR1 (cellular pActivity 5.01)
PD080951: MET (biochemical pActivity 6.26); ALK (biochemical pActivity 8.77)
PD085270: MET (biochemical pActivity 6.35); ALK (biochemical pActivity 8.64)
PD081378: MET (biochemical pActivity 6.37); CDK2 (biochemical pActivity 6.27); NTRK1 (biochemical pActivity 9.22; cellular pActivity 9.22)
PD084024: MET (biochemical pActivity 6.48); KDR (biochemical pActivity 7.7)
PD178854: MET (biochemical pActivity 6.6)
SU11606: MET (biochemical pActivity 6.77; cellular pActivity 6.77)
PD085240: MET (biochemical pActivity 6.82); ALK (biochemical pActivity 8.57)
JNK-IN-16: MET (biochemical pActivity 6.92)
PD085095: MET (biochemical pActivity 6.95); ALK (biochemical pActivity 8.52)
PD005706: MET (biochemical pActivity 6.96)
PD004527: MET (biochemical pActivity 7.09)
KRC-108: MET (biochemical pActivity 7.1)
PD081558: MET (biochemical pActivity 7.23)
PD083593: MET (biochemical pActivity 7.35)
PD084577: MET (biochemical pActivity 7.37); ALK (biochemical pActivity 8.51)
PD005708: MET (biochemical pActivity 7.46)
PD085013: MET (biochemical pActivity 7.55)
CEP-40783: MET (biochemical pActivity 7.59); AXL (biochemical pActivity 8.15)
NVP-BVU972: MET (biochemical pActivity 7.85)
ABN401: MET (biochemical pActivity 8.0)
PD085048: MET (biochemical pActivity 8.15); INSR (biochemical pActivity 6.77)
BPI-9016M: MET (biochemical pActivity 8.22); AXL (biochemical pActivity 8.05)
PD134549: MET (biochemical pActivity 8.28)
PD134532: MET (biochemical pActivity 8.29)
PD084434: MET (biochemical pActivity 8.3)
PD134534: MET (biochemical pActivity 8.43); HDAC1 (cellular pActivity 6.89)
PD129211: MET (biochemical pActivity 8.46)
